Organism: Homo sapiens
Source: ChEA3 tissue library, adipose
Content: genes co-expressed with the factor in samples of this tissue

Co-expressed genes (300):
RP11-617J18.1, TRIM41, IL5RA, CACNG2, LIPH, EPPK1, PRLHR, ONECUT2, RP11-503N18.5, CYP1A2, SLC17A8, PPARA, CAMK2B, AMER3, PCDHA5, OCLN, GCNT4, RUNX3, PLCE1, AC073055.2, ANKS1B, CTSLP2, RP5-994D16.11, KPNB1, SKIDA1,
ADH6, PRRG3, SYT14, RALYL, MOGAT3, TMPRSS3, HEPACAM, ASB15, EEF1A1P14, FAM110B, RP11-229P13.2, ZNF570, CPEB1, KCNJ2, RP11-480O10.2, NPAS3, LRRC4C, OSBPL6, RND2, RP11-350G24.2, TOX4, EYA1, CCNI2, SLC3A1, GABBR2,
AL513523.1, AL513523.2, CTD-2369P2.10, CDH7, DLX6, HINFP, AHDC1, KICS2, LRRC69, TFAP2C, RP11-334E6.2, APOBEC3D, COMMD4, CEP41, RIPPLY3, AIPL1, RP11-93O17.2, KIAA1210, CELF4, RPS2P45, GINS4, SYT5, NPFFR1, ZNF100, RP11-473P24.2,
GAD2, PDZD7, DNMT3A, RTEL1P1, LLNLF-187D8.1, PITX1, SLC35F1, CCDC144CP, NINL, PCNX2, WDR31, FANK1, HMGN1P14, SHOX, RAD52, NUDT6, USP49, SRCIN1, AC000367.1, GPR22, MARVELD3, FAM234B, STX1B, PCDHB9, RP11-628J14.1,
ZDHHC2, TBX5, CNGB1, RPS3AP46, ARID3A, PAK3, XKR6, SPATA17, CA13, KXD1, CREG2, CNR2, MPZL3, GJD2, PXMP4, H4C15, SLC38A11, CNKSR2, GRM3, PAX5, ZNF578, YWHAQP5, SLITRK5, PDGFA, TBR1,
TNFRSF13C, BTBD7P1, TLR10, ZNF527, ACSL6, UBTFL9, MED12L, ERCC4, SRSF6, RAD51C, RP4-569D19.5, BMPR1AP1, RIC3, ATP1B2, GPR35, EGLN3, COA6, CES3, TEX21P, ZNF284, SLC15A1, AFMID, KAT7, ZNF66, SPATA4,
MS4A10, ZNF70, TVP23A, RP11-583F2.1, PRRT2, AC073065.3, ANK3, CSMD1, ZNF414, NT5DC3, GDPGP1, BMPR1B, PCDHB1, P2RX4, SIM2, NCALD, HAUS5, SYT12, HNF1B, CYP4F3, PIGX, KAT8, U2AF1L4, SLC41A2, ZNF678,
ZNF268, SENP2, CHST5, GPR85, FAM110D, RP11-43P5.1, CD47, AC091493.1, KBTBD7, KSR2, STRIP2, SDC3, TNFSF13B, TIAL1, PARD6B, MYO9A, CPNE5, NMD3, MYOG, GNAZ, CENPQ, LDB3, FOXL2NB, SLC14A1, FGF18,
ABHD18, PAX6, TRIM72, CDC42SE1, AMMECR1, B3GNT7, GAREM1, RAB12, MRPS23, BCDIN3D, MEMO1, CTD-2062F14.2, ACVR2A, ZNF836, REX1BD, PIAS2, PDE6B, ST7L, PCSK6, ZNF286B, PGBD4, KCNMB4, SNX27, SUZ12P1, SCYL3,
RPGRIP1, CD226, RP11-38O23.4, RAP2C, CELF5, ALG14, GRIN2A, NTNG1, SHISA2, CHIC2, FBXL17, ZNF688, CARMIL1, MIR1915HG, PTGIR, METTL9, FAM76A, RSRC1, MIXL1, ZNF280B, TTLL5, TRIM59, PIGR, RBM23, NRXN3,
TIMM50, WDR43, KCNJ3, SCN3B, GBP1P1, PCDHGA10, CFAP157, ELAVL3, EFCAB11, ZNG1E, C16orf54, MMS22L, AP000925.2, DCLRE1C, ZSWIM1, PLEKHA3, WNT3, B3GAT2, KCNMB1, KLLN, MIMS1, ZBTB20, PPM1N, CYCSP35, MYO15A,
SHROOM1, MTTP, RP11-217O12.1, ANO5, TMEM144, METTL2A, CEBPZOS, SRGAP1, INTS6, EMX2, WDR36, COG7, RBM41, LRRC37A, SLC30A7, RP11-113I24.1, SLX4IP, LANCL3, PTS, SLC60A2P1, TBC1D7, STK31, ERVMER34-1, ZNF652, MYO3B

Transcription factor: PAX1 (paired box 1)
